CHRNA3
Homo sapiens, Enrichr library BioPlex 2017

Set type: proteins that physically interact with the named protein or belong to its complex
Resource: http://bioplex.hms.harvard.edu/

Genes (27):
APOL2, C1QL4, CNNM1, DIPK1A, DSE, EDA, ENTPD7, EXTL2, FAM20B, FAR2, GHDC, GLRB, GLT8D2, GRAMD1A, HTR3A, ITPR2, ITPR3, LEMD2, MFAP3, MIB1, ST3GAL6, TMEM143, TMEM219, TMEM223, TMEM231,
TMPPE, TPST2
